Organism: Rattus norvegicus
Source: miEAA, GO Annotations indirect mature

microRNAs (19):
rno-miR-494-3p rno-let-7b-5p rno-miR-223-3p rno-miR-29b-1-5p rno-miR-378a-5p rno-miR-320-3p rno-let-7a-5p rno-miR-378a-3p rno-let-7d-3p rno-let-7e-5p rno-miR-138-5p rno-let-7i-5p rno-miR-382-5p rno-miR-185-5p rno-miR-129-5p rno-miR-92a-3p rno-let-7d-5p rno-let-7c-5p rno-miR-290

microRNA set: structural molecule activity (GO:0005198)
